Organism: Homo sapiens
Source: Probes & Drugs

Targets (5):
- AHR (aryl hydrocarbon receptor): biochemical pActivity 8.26; cellular pActivity 8.0
- MAPT (microtubule associated protein tau): biochemical pActivity 5.0
- KMT2A (lysine methyltransferase 2A): biochemical pActivity 4.4
- IL21 (interleukin 21): biochemical pActivity 7.46
- MEN1 (menin 1): biochemical pActivity 4.4

Compound: ITE
